GO term: deaminase activity
Species: Saccharomyces cerevisiae S288C
Database: Gene Ontology annotations
Description: Catalysis of the removal of an amino group from a substrate, producing a substituted or nonsubstituted ammonia (NH4+/NH2R).
Identifier: GO:0019239
Parent terms: is a hydrolase activity, acting on carbon-nitrogen (but not peptide) bonds
Child terms with annotated genes: adenine deaminase activity (1); adenosine deaminase activity (3); cytidine deaminase activity (1); cytosine deaminase activity (1); dCMP deaminase activity (1); diaminohydroxyphosphoribosylaminopyrimidine deaminase activity (2); guanine deaminase activity (1); adenosine-phosphate deaminase activity (1)
Aspect: molecular function
Evidence codes: IBA biological aspect of ancestor; IEA electronic annotation

Genes annotated directly (2):
- HMF1 (putative isoleucine biosynthesis protein HMF1): enables, IBA
- MMF1 (isoleucine biosynthesis protein MMF1): enables, IBA

Genes annotated directly: enables, IEA (5):
TAD3 DCD1 RIB2 AAH1 AMD1

Further genes annotated to more specific terms (5):
CDD1, FCY1, GUD1, TAD1, TAD2
